Organism: Homo sapiens
Source: Harmonizome dataset MW Enzyme Metabolite Associations
Set type: metabolite
Association: protein-metabolite associations from low-throughput or high-throughput metabolomics studies
Measurement: association by data aggregation

Genes (7):
GART MTHFS AMT MTHFD2 FTCD ST20-MTHFS MTHFD1

Set: 5,10-Methenyltetrahydrofolate
Link: https://www.kegg.jp/entry/C00445
